Inositol Metabolism
Mus musculus, PathWhiz, Enrichment Map gene sets

Identifier: PW088261
Note: members projected from human orthologs

Genes (17):
Isyna1, Pi4ka, Impa1, Pik3ca, Plcd1, Ptpmt1, Cct3, Vac14, Sacm1l, Becn1, Pik3r4, Ambra1, Inpp1, Itpk1, Miox, Minpp1, Itpka
